Organism: Homo sapiens
Source: KEA3, The Kinase Library library
Content: substrates predicted from peptide-array kinase motifs

Predicted substrates (763):
AATF, ABCC9, ACAP1, ACKR3, ACSL3, ACTN1, ACTN2, ACTN3, ADCY5, ADCY9, ADGRA2, ADGRB1, ADGRG6, ADRA2A, ADSL, AFF4, AFTPH, AGO2, AHNAK, AIP, AKAP6, AKAP8, ALYREF, ANAPC5, ANLN,
ANP32A, ANP32B, ANXA2, APBB1IP, APBB2, APOL2, ARFGAP1, ARFGAP2, ARFGAP3, ARFGEF2, ARHGAP10, ARHGAP22, ARHGAP26, ARHGAP45, ARHGDIA, ARHGEF18, ARHGEF2, ARHGEF3, ARL2BP, ASIC1, ASMTL, ATAD2, ATAD2B, ATF7IP, ATG101,
ATIC, ATP1B3, ATP2A1, ATP2A2, ATP5F1B, ATXN10, ATXN1L, ATXN2L, ATXN7, AVEN, BAD, BAG2, BAIAP2, BAZ1A, BCL7C, BCLAF1, BDP1, BECN1, BEND3, BIRC6, BIVM-ERCC5, BLM, BNC1, BOD1L1, BORCS7,
BRCA2, BRD2, BRD3, C2CD2, C2CD3, C2CD5, C3AR1, CABIN1, CALD1, CAMLG, CAMSAP2, CANT1, CARD11, CARMIL1, CASP2, CASP8AP2, CAST, CBL, CBX8, CC2D1B, CCDC28A, CCDC88A, CCNH, CD300A, CD6,
CDC16, CDC27, CDC37, CDCA2, CDCA5, CDH1, CDH17, CDK16, CDK7, CEBPZ, CECR2, CELSR1, CENPC, CENPE, CENPF, CENPK, CENPQ, CEP128, CEP170, CEP170B, CEP192, CEP250, CHAF1A, CHD1, CHD6,
CHD7, CHTF18, CIITA, CKMT1A, CKMT1B, CKMT2, CLDN15, CLGN, CLIC1, CLK3, CNKSR1, CNOT12, CNR1, CNTROB, COPS8, CPAP, CRTC3, CSE1L, CTNNA1, CTNNBL1, CTTN, CUX1, CYBB, CYLD, CYP3A4,
DAB2, DAP3, DCAF6, DCK, DCLRE1A, DCX, DDR1, DDX50, DDX56, DDX59, DENND1B, DENND4C, DIDO1, DLG5, DMD, DNAAF2, DNAJC5, DOCK8, DOCK9, DPYSL5, DSTYK, DTWD1, DVL3, DYRK2, E2F6,
EEA1, EEF2K, EEPD1, EHBP1, EIF3D, EIF5B, ELFN1, EML4, ENO1, ENO3, EPB41, EPHA2, EPHB1, EPS8, EPS8L1, ERC1, ERCC5, ERCC6L, ESF1, ESYT2, ETS1, EXOSC1, F2R, FAM110B, FAM169A,
FAM219A, FAM241A, FANCD2, FARP1, FASN, FAT1, FKBP15, FLNB, FOXJ2, FOXJ3, FOXM1, FOXN2, FOXN3, FRMD4B, FRY, FRYL, FTO, FTSJ3, FUS, FYN, GAREM1, GARRE1, GCN1, GFI1, GIGYF1,
GIT1, GNL1, GNL2, GNL3L, GOLGA3, GOLGA5, GOLGA8R, GOLGB1, GORAB, GPATCH11, GPATCH8, GPBP1, GRB2, GRIK2, GRIN1, GSE1, GSR, GSTCD, GTF2E2, GTF2F1, GTF3C2, GYPC, HASPIN, HAUS6, HBS1L,
HCLS1, HDGFL2, HEPH, HERC1, HEXIM1, HHEX, HINT1, HJURP, HMCN2, HMGB1, HMGB2, HNRNPA2B1, HNRNPK, HNRNPM, HNRNPR, HNRNPUL1, HSP90B1, HSPA1A, HSPA1B, HSPA1L, HSPA4, HSPA8, HSPA9, HSPB2, IL16,
IL7R, ILF3, INF2, ING5, INSIG1, INSIG2, INSR, INTS3, IQSEC1, IRF4, IRS1, IRS2, IRX4, ITGB4, JADE3, JAK1, JMJD1C, JPT1, JUNB, KAT14, KAT7, KCMF1, KCNMB4, KCNN4, KCNQ1,
KCNQ5, KCTD12, KDM1A, KIAA1143, KIF13A, KIF14, KIF20A, KIF2A, KIF4A, KLC2, KLF5, KMT2D, KNOP1, KRT18, LARP7, LAT, LAT2, LCOR, LDB1, LEMD3, LGALSL, LIG1, LIMA1, LIMCH1, LLGL1,
LLGL2, LMBRD2, LMNA, LMNB2, LMO7, LMTK2, LNPEP, LOC102724159, LRBA, LRCH1, LRCH2, LRRC45, LRRC47, LRRC59, LRRFIP1, LSG1, LSM14B, LSR, LUC7L2, LUC7L3, LUZP1, MAD1L1, MAML1, MAP1A, MAP2K1,
MAP2K2, MAP2K7, MAP3K11, MAP3K4, MAP3K5, MAP7D3, MAPK14, MAPK6, MAPK7, MARCHF7, MAST2, MAST4, MB, MCF2L, MCM2, MCPH1, MDC1, MED7, MIA3, MICAL3, MINK1, MISP3, MKI67, MKNK2, MLLT3,
MORC3, MPZ, MRE11, MSANTD4, MTCL1, MTFR1L, MYBBP1A, MYBPC2, MYH1, MYH11, MYH2, MYH4, MYH8, MYO18A, MYO1F, MYO9A, MYPN, NAGK, NAMPT, NARS1, NCAPH2, NCOR2, NDE1, NDFIP2, NEBL,
NEDD1, NELFE, NES, NFAT5, NFE2L2, NFIL3, NFKB2, NIN, NIPBL, NKD1, NLRP3, NMNAT1, NOL12, NOP16, NOP58, NOS3, NOX5, NPR3, NR3C1, NRCAM, NRG1, NSD1, NUDT5, NUFIP1, NUMB,
OBI1, OCLN, OFD1, OGG1, OSBPL11, OSBPL1A, OTUB1, P2RY14, P4HB, PACS1, PACSIN2, PACSIN3, PALM2AKAP2, PALS1, PANK4, PANX1, PARD3, PARD3B, PARP4, PASK, PBRM1, PCNT, PDCD11, PDCD5, PDCD6IP,
PDE3B, PDHA1, PDHA2, PDLIM2, PDXDC1, PEAR1, PEX1, PEX26, PHAX, PHF12, PHF14, PHF6, PHF8, PHIP, PHLPP2, PIK3C2A, PIK3R4, PIMREG, PITPNM1, PKD2L1, PKN1, PKP1, PLEC, PLEK2, PLEKHF2,
PLEKHG1, PLIN2, PLXNB1, PLXNB2, PML, PNP, PODXL, POLDIP3, POLE, POLH, POLR2E, POU2F1, POU2F2, POU2F3, PPFIBP1, PPHLN1, PPIL4, PPP1R12A, PPP1R18, PPP1R35, PPP1R8, PPP3R1, PPP6R3, PPRC1, PRDM16,
PRKAR1B, PRKCA, PRP4K, PRPF8, PRR12, PRR14, PRR5, PRRC2B, PRUNE2, PSD4, PTGES3, PTPN13, PTPN6, PWP2, QKI, RACGAP1, RAI1, RAI14, RALY, RANBP1, RANBP2, RAPGEF2, RAPH1, RASAL2, RBBP5,
RBBP8, RBL2, RBM19, RBM27, RBM8A, RBMX, RCN2, RCOR1, REEP2, RELL1, RESF1, RETREG3, RGPD3, RGPD4, RGPD5, RGPD6, RGPD8, RHBDF2, RIF1, RIPK1, RNF10, RNF214, ROCK1, ROCK2, RPAP2,
RPS6KA5, RPS6KB1, RRP1B, RSRC2, RTTN, RUNDC1, RUNX1, RWDD4, RYR1, SAFB, SASH3, SCAF11, SCFD1, SCYL1, SDCCAG8, SDE2, SEMA4D, SEMA6A, SENP1, SEPHS1, SEPTIN6, SERBP1, SERPINB1, SESN2, SF3A3,
SFPQ, SFR1, SGO1, SH2D4A, SHB, SIPA1L1, SIRT1, SLC10A2, SLC12A4, SLC12A7, SLC18A2, SLC25A12, SLC30A1, SLC38A2, SLC3A2, SLC49A4, SLC4A1, SLC7A14, SLU7, SMAD2, SMARCA4, SMARCA5, SMARCD3, SMC3, SNRK,
SNTA1, SNTB2, SNW1, SP100, SPAG5, SPC25, SPECC1, SPEN, SPN, SPP1, SPTAN1, SRBD1, SRC, SRCAP, SRP72, SRPK1, SRRM2, SRSF2, SSB, SSRP1, SSTR2, SSX2IP, STAB2, STIM2, STIP1,
STK39, STRIP2, STT3B, STX6, STXBP5L, SUDS3, SULT1C2, SUN2, SURF6, SYNM, SYNPO, SYNRG, SYTL4, TANC1, TAPT1, TARDBP, TASOR2, TBC1D1, TBC1D5, TC2N, TCF12, TCF20, TCIRG1, TCP1, TCP11L1,
TFG, TGFBR2, TICAM2, TICRR, TIMM13, TJP1, TJP2, TLK2, TLN1, TMA16, TMEM115, TMEM237, TMF1, TMPO, TNIK, TNRC6A, TNS1, TNS3, TOM1, TOP1, TOP2A, TOPORS, TP53BP1, TPX2, TRAFD1,
TRAPPC14, TRAT1, TRIM24, TRIP11, TRIP12, TRIP13, TRIP6, TRMT10A, TRPA1, TRPM7, TSHZ1, TSHZ3, TSPYL2, TTN, TUBA1A, TUBA1B, TUBA1C, TUBA3C, TUBA3D, TUBA3E, TWF2, TXNDC9, TYRO3, UBN1, UFD1,
UFL1, UGP2, UIMC1, ULK3, UQCRC1, USP28, USP36, USP48, USP9X, UTP15, UTP20, UVRAG, VAMP5, VAV2, VDAC1, VPS13C, VPS18, VPS8, VRK2, WAPL, WASHC2A, WASHC2C, WDHD1, WDR24, WDR3,
WDR44, WIZ, WWC1, XRCC1, XRCC6, YIPF5, YTHDF1, ZBTB21, ZBTB7B, ZC3H13, ZDHHC5, ZEB1, ZFHX4, ZFP62, ZFYVE16, ZKSCAN1, ZMYM3, ZMYM4, ZMYND8, ZNF114, ZNF184, ZNF200, ZNF22, ZNF281, ZNF407,
ZNF530, ZNF608, ZNF638, ZNF639, ZNF668, ZNF79, ZNF816, ZPR1, ZRSR2, ZSCAN5A, ZSCAN5B, ZWINT, ZZEF1

Kinase: NEK7 (NIMA related kinase 7)
